# SANT domain

Organism: Homo sapiens
Source: Harmonizome dataset InterPro Predicted Protein Domain Annotations
Set type: protein domain
Association: protein-protein domain associations by sequence similarity to domain signatures
Measurement: association by computational motif search

Genes (26):
- SMARCA1 (SNF2 related chromatin remodeling ATPase 1)
- CRAMP1 (cramped chromatin regulator 1)
- SMARCC2 (SWI/SNF related BAF chromatin remodeling complex subunit C2)
- SMARCC1 (SWI/SNF related BAF chromatin remodeling complex subunit C1)
- RERE (arginine-glutamic acid dipeptide repeats)
- MIS18BP1 (MIS18 binding protein 1)
- MTA3 (metastasis associated 1 family member 3)
- MYSM1 (Myb like, SWIRM and MPN domains 1)
- DNAJC1 (DnaJ heat shock protein family (Hsp40) member C1)
- RCOR3 (REST corepressor 3)
- MIER1 (MIER1 transcriptional regulator)
- ZNF541 (zinc finger protein 541)
- RCOR1 (REST corepressor 1)
- MIER2 (MIER family member 2)
- SMARCA5 (SNF2 related chromatin remodeling ATPase 5)
- RCOR2 (REST corepressor 2)
- TADA2A (transcriptional adaptor 2A)
- MIER3 (MIER family member 3)
- MIDEAS (mitotic deacetylase associated SANT domain protein)
- NCOR2 (nuclear receptor corepressor 2)
- MTA1 (metastasis associated 1)
- DNAJC2 (DnaJ heat shock protein family (Hsp40) member C2)
- NCOR1 (nuclear receptor corepressor 1)
- MTA2 (metastasis associated 1 family member 2)
- TRERF1 (transcriptional regulating factor 1)
- TADA2B (transcriptional adaptor 2B)

Link: https://www.ebi.ac.uk/interpro/entry/IPR017884
